Opitz GBBB syndrome
Homo sapiens, DISEASES (Jensen lab), knowledge channel; confidence from 1 to 5

A syndrome that is a congenital midline malformation syndrome that is characterized by hypertelorism, hypospadias, cleft lip/palate, laryngotracheoesophageal abnormalities, imperforate anus, developmental delay, and cardiac defects and that has material basis in mutation in the MID1 gene on chromosome Xp22.

Identifier: DOID:0080697
Synonyms: BBBG1; GBBB1; GBBB syndrome; hypertelorism-hypospadias sydrome; hypertelorism with esophageal abnormalities and hypospadias; hypertelorism with esophageal abnormality and hypospadias
Parent terms: is a X-linked recessive disease; is a hypospadias; is a cleft palate; is a Hypertelorism; is a Telecanthus

Genes annotated directly (3):
- SPECC1L (sperm antigen with calponin homology and coiled-coil domains 1 like): confidence 5, MedlinePlus
- ABCB7 (ATP binding cassette subfamily B member 7): confidence 5, MedlinePlus
- MID1 (midline 1): confidence 5, MedlinePlus
